Organism: Homo sapiens
Source: Harmonizome dataset GO Biological Process Annotations 2025
Set type: biological process
Association: gene-biological process associations from curated gene annotations
Measurement: association by literature curation

Genes (233):
RPL19, ABCF1, RPL38, MRPS14, MRPL53, RPL3, MRPL32, RPS19, MRPS21, RPL32, MRPS18A, NARS1, IARS2, MRRF, MRPL39, GFM2, MARS2, RPS18, RPL36, GSPT1, RPS21, ABCE1, RPS20, MRPL44, VARS1,
MRPL41, AARS1, MRPS30, RPL35, CHCHD1, MRPL46, RPS7, LARS2, COPS5, RPS4Y2, MTG1, MRPS23, MRPL50, RPS5, RPS29, IGF2BP3, EEF2, RPS17, MRPL14, MRPL3, MRPL55, MRPL12, RPS3A, RPL27, MRPL30,
FASTKD2, RPS9, EEF2K, MRPL15, RPS3, RPS13, MRPS17, AURKAIP1, MRPL49, RPL7, MRPL33, QARS1, RACK1, MRPS11, RPS6KB2, RPS6, FARS2, MRPS25, RPS16, EEF1A2, MRPL52, SARS1, MRPL20, RPL29, RPL28,
TUFM, MRPL58, GARS1, MRPL38, MRPL23, GADD45GIP1, LARS1, MRPL37, MRPL11, PABPC4, MRPS35, RPS26, OXA1L, MRPL51, RPL37, UBA52, MRPL13, EIF4G1, RPL13A, MRPL36, DHPS, QRSL1, MRPS7, MRPS26, RPL8,
DTD1, RPL11, RPL14, GTPBP2, RPL22, MRPS27, MRPL48, RPL12, TSFM, YARS2, RPL5, HBS1L, EEF1A1, RPL22L1, RPS2, RPLP2, WARS2, FTSJ1, AGO2, RPL35A, RPS10, DRG2, MRPL21, RPL9, RPL6,
MRPS5, APEH, TNIP1, IARS1, RPL39, MRPL19, RPLP0, MRPL4, DLGAP3, RPS8, GATB, MRPL40, RPL23, MRPS9, HEMK1, RPL41, ZC3H15, RPS15, MRPL24, RPSA2, FAU, MRPL47, MRPL54, RPS14, HARS1,
MRPS31, MRPL18, MRPS2, MRPL45, MRPS18C, ASMT, EIF5A2, RPL18, ETF1, ZAR1, RPL37A, RPS28, MRPL9, RSL24D1, RPS27A, RPL4, RPS25, EIF5AL1, RPS24, RRBP1, RPL23A, RPL26, RPL7A, RPL21, RPS4Y1,
RARS1, MRPL16, RPL10L, FARSB, MRPL42, MRPS15, EPRS1, MRPL17, NACA, RPL17-C18orf32, RPL10A, MRPS22, RPL34, RPL31, MRPL1, PTCD3, MRPL10, MRPL43, RPS11, MRPS16, RPL27A, MRPL57, EEF1G, RPL26L1, EIF4EBP2,
SRBD1, RPL30, RPL36A, RPS27, RPL3L, EEF1D, MRPS18B, MRPS6, RPL18A, RPS23, MRPS24, RWDD1, RPLP1, MRPS34, GATC, DARS1, RARS2, GSPT2, MRPL34, RPS4X, WARS1, GTPBP1, RPS15A, ZAR1L, MRPL35,
MARS1, MRPS10, MRPS33, RPS12, RPSA, RPL15, VTA1, EEF1B2

Gene list: translation
The cellular metabolic process in which a protein is formed, using the sequence of a mature mRNA molecule to specify the sequence of amino acids in a polypeptide chain. Translation is mediated by the ribosome, and begins with the formation of a ternary complex between aminoacylated initiator methionine tRNA, GTP, and initiation factor 2, which subsequently associates with the small subunit of the ribosome and an mRNA. Translation ends with the release of a polypeptide chain from the ribosome. (Gene Ontology, GO_0006412)
Link: http://amigo.geneontology.org/amigo/term/GO:0006412
